mucolipidosis type IV
Homo sapiens, Alliance of Genome Resources disease annotations

A mucolipidosis that is characterized by delayed development and vision impairment that worsens over time.

Identifier: DOID:0080490
Synonyms: ML4; ML IV; Mucolipidosis IV; mucolipidosis type 4; type IV mucolipidoses
Parent terms: is a mucolipidosis
Evidence codes: IAGP association of genotype and phenotype; IEA electronic annotation

Associated genes (3):
- MCOLN1 (mucolipin TRP cation channel 1): implicated via orthology, IEA based on Mcoln1 (Mmu), Trpml (Dme), cup-5 (Cel), mcoln1a (Dre) | implicated, IAGP
- MCOLN3 (mucolipin TRP cation channel 3): implicated via orthology, IEA based on Trpml (Dme), cup-5 (Cel)
- MCOLN2 (mucolipin TRP cation channel 2): implicated via orthology, IEA based on Trpml (Dme), cup-5 (Cel)
